# HINFP (histone H4 transcription factor)

Organism: Homo sapiens
Source: ChEA3, GTEx co-expression library
Content: the 300 genes whose expression follows the factor's most closely across GTEx samples

Co-expressed genes (300):
TRIM11, SFI1, ZNF767P, BRICD5, PRKCZ-AS1, TNFRSF25, ATG4B, ZNF692, VPS53, C1orf35, ZNF133, E4F1, USP21, AKAP8L, MUTYH, ACD, NDUFA6-DT, FBXL6, ANKZF1, TFAP2E, ZNF653, STRC, GRIPAP1, SNRNP70, PPIP5K1,
RAB37, RCE1, GTF3C5, AFG3L1P, MAPK8IP3, ZFYVE28, CROCCP3, CAPN10-DT, NEURL4, HECTD4, MAPKBP1, AP1G2, RBM10, PRKRIP1, PLA2G4B, LINC02210, WFIKKN1, CARMIL3, EDC4, PPP1R3E, CENPT, SEC31B, ZGLP1, CXXC1, LINC00304,
ZNF671, CELF1, FGF17, CRTAM, ACAP3, EPB41, LEMD2, BARHL2, PRANCR, NISCH, TUBGCP6, WDR33, LRRC37B, AP4B1, KCTD2, INTS11, CNPY1, ZNF493, TMEM145, KMT5C, C20orf204, XKR7, RBM4B, MTCL1, UBAP1L,
EN2, STRCP1, KCNK9, ZNF862, TSEN54, LINC02054, CROCCP2, SPOUT1, LINC01772, ZIC5, MORN1, PISD, KPTN, CAMKK2, WSCD2, CACNA1A, KCNAB3, UNCX, PPFIA4, LUC7L3, SRRM3, MADD, ZIC3, DFFB, ZIC2,
PSPN, CCDC88B, SAFB2, CAMK4, ZNF250, PRRT2, SLC35F4, ATG16L1, TIAM1, HPS4, TSC1, FCSK, GRM4, ZFYVE27, TMEM266, ZNF814, CAPN10, ASIC3, PRR35, CCNP, TARBP2, ZIC4, ING4, KCNC1, DDX51,
DEF8, KDM4C, SHF, WASH2P, RBFOX3, TMEM178A, LRRC45, GABRD, TLE2, PKD1, LINC01089, PLK5, NPRL2, MAMDC4, CRAMP1, MIR124-1HG, PAXIP1, CERS5, CLK4, HCN3, CCDC175, PIDD1, DDX56, AKAIN1, GABRA6,
CNOT3, BARHL1, MDGA1, NEUROD1, FLCN, MYT1, VSX1, TMEM120B, CBLN1, SRRM4, MMP24, ZNF248, TLX3, PRR14, TMEM81, ZNF346, NEIL1, POLE, POLB, TMC2, MTCL2, TRIM67, CHD7, ZNF549, FZR1,
SMG1P7, CKMT1B, GRIN2C, NPTX1, MATCAP1, SS18L1, ZNF335, FAM153CP, LDLRAP1, KAT8, EME2, ULK3, SLC8A2, FAT2, FBXO44, CHN2, ALS2, CELSR3, ZNF821, CBLN3, LAS1L, TSC2, PAX6, UPF1, PAXIP1-DT,
SLX4, ADAM20P1, ZNF276, KIFC2, MAU2, TRANK1, CATSPER2, ENO2, C10orf95-AS1, PLD6, L3MBTL1, LCN8, ZBTB18, ADCK5, SAFB, ZNF506, ZIC1, RHOXF1, MCM3AP-AS1, DGCR5, HAUS5, STXBP5L, ZNF793, POGZ, YPEL4,
SLC6A7, SHISA8, ZNF211, RGS11, NRXN3, MICAL3, TRAF2, SLC25A41, NPIPA1, PKIB, CLVS2, USP20, SYT2, BRF1, PLCG1, RNF112, NRN1L, NRXN2, DAB2IP, GRM1, KIAA0513, ABCC10, TRMT9B, DISP2, CEP250,
L1CAM, PPP2R5B, ZNF732, TRIM17, PCLO, USP3, CIC, ZNF30, TRIM3, KLHL17, ACBD6, VARS2, CRYGS, SLC1A6, OSGEP, RAD51-AS1, ERCC3, SNAPC4, KLC2, SPTBN4, CDH22, FGF3, PLEKHG5, AMER3, CIAO3,
PHEX-AS1, ZP2, SCN2A, MCF2L, PRMT7, OTX2, FSTL5, MAST1, ADAM11, ZC3H18, ZNF182, NEUROD2, PLEKHD1, CAMTA2, ADAM22, SYNE1, ILKAP, PCDHA8, ANKS6, ZNF785, GRIK2, ABCG4, MARCHF9, NELFA, LETM2
